# AC015971.2

Organism: Homo sapiens
Source: miEAA, NPInter mature

microRNAs (15):
- hsa-miR-129-5p
- hsa-miR-186-3p
- hsa-miR-190a-5p
- hsa-miR-190b-5p
- hsa-miR-19b-1-5p
- hsa-miR-204-3p
- hsa-miR-211-3p
- hsa-miR-33a-3p
- hsa-miR-370-3p
- hsa-miR-409-5p
- hsa-miR-454-3p
- hsa-miR-455-3p
- hsa-miR-670-5p
- hsa-miR-6866-3p
- hsa-miR-6893-3p
